Organism: Xenopus tropicalis
Source: Alliance of Genome Resources disease annotations
Evidence codes: IEA electronic annotation

Associated genes (5):
- gpr88 (G protein-coupled receptor 88): implicated via orthology, IEA based on GPR88 (Hsa)
- mhc2-daa (major histocompatibility complex, class II, DA alpha): implicated via orthology, IEA based on HLA-DQA1 (Hsa)
- mhc2-dab (major histocompatibility complex, class II, DA beta): implicated via orthology, IEA based on HLA-DQB1 (Hsa), HLA-DRB1 (Hsa)
- nkx2-1 (NK2 homeobox 1): implicated via orthology, IEA based on NKX2-1 (Hsa)
- vps13a (vacuolar protein sorting 13 homolog A): implicated via orthology, IEA based on VPS13A (Hsa)

Further genes annotated to more specific terms (141):
abat, ache, agtr1, apoa4, atf1, atf2, bax, bche, bcl2, bdnf, capn1, capn11, capn2, capn3, capn8, capn8.3, capn9, casp3.2, casp8, casp9, cat, cat.2, cat.3, cnr2, cntf,
creb1, crebbp, crem, ctsh, cycs, cyct, dnajb1, dnajb12, dnajb14, dnajb4, dnajb5, dnajb6, drd1, dusp1, e2f1, eif2ak2, elk1, f2, fas, faslg, fkbp11, fkbp2, foxp1, git1, gja1,
gpr50, gpx1, gpx3, grik2, grin2a, grin2b, gsr, gss, haao, hap1, hnmt, hpca, hsf1, hsp70, hspa1a, hspa1b, hspa1l, hspa2, hspa4, hspa8, hsph1, htt, igf1, il6, il6r,
itpr1, jph3, kcnma1, kdm5c, lcp1, lep, LOC100494295, LOC100495980, map2, mbp, mfn1, mfn2, MGC147475, mmp9.2, mtnr1al, ncor1, nfe2l2, ngfr, nog, npy, npy2r, nrf1, opa3, optn, pacsin1,
pacsin2, pacsin3, parp1, pde9al, pkr2, pkr3, pls1, pls3, pnkd, polg2, ppard, ppargc1a, ppp1r1b, ppp1r9a, prkaa1, prnp, ptgs2, qprt, rrs1, setdb1, sin3a, sirt1, slc18a3, slc1a2, srsf6,
syne3, tbp, tfam, timp2, ucp2, vdac1, vdac2, vdac3, vps13c, wipi1, wipi2, xk, ybx1, ybx2, zdhhc13, zdhhc17

Disease: choreatic disease
A movement disease characterized by brief, semi-directed, irregular movements that not repetitive or rhythmic, but appear to flow from one muscle to the next.
Identifier: DOID:12859
Synonyms: BCH; benign hereditary chorea; benign hereditary choreas; BHC; Chorea; Chorea Disorder
Parent terms: is a movement disease; is a Dyskinesias
Child terms with annotated genes: neuroacanthocytosis (3); paroxysmal nonkinesigenic dyskinesia 3 (1); mitochondrial DNA depletion syndrome 16B (1); paroxysmal nonkinesigenic dyskinesia 1 (1); Huntington's disease-like 2 (1); 3-methylglutaconic aciduria type 3 (1); Huntington's disease (134)
